resistance to torin1
Schizosaccharomyces pombe, PomBase single-locus phenotype annotations

An increased chemical resistance phenotype observed in the vegetative growth phase of the life cycle in which cells grow in the presence of a higher concentration of torin1 than normal.

Identifier: FYPO:0005193
Synonyms: resistance to torin 1; resistance to torin1 during vegetative growth; resistant to torin1
Parent terms: is a increased resistance to chemical during vegetative growth

Genes whose perturbation gives this phenotype (385):
- SPOM_SPAC212.02: SPAC212.02delta (deletion, cell growth assay) PMID:37787768
- isn1 (IMP 5'-nucleotidase): isn1delta (deletion, cell growth assay) PMID:37787768
- SPOM_SPAC2F3.07C: SPAC2F3.07cdelta (deletion, cell growth assay) PMID:37787768
- sls1 (translation factor Sls1): sls1delta (deletion, cell growth assay) PMID:37787768
- vps36: vps36delta (deletion, cell growth assay) PMID:37787768
- mug45: mug45delta (deletion, cell growth assay) PMID:37787768
- neo1: neo1delta (deletion, cell growth assay) PMID:37787768
- wis4: wis4delta (deletion, cell growth assay) PMID:37787768
- SPOM_SPBC30D10.05C: nre1delta (deletion, cell growth assay) PMID:37787768
- tcg1 (single-stranded telomeric-binding protein Tgc1): tcg1delta (deletion, cell growth assay) PMID:37787768
- cpc2: cpc2delta (deletion, cell growth assay) PMID:37787768
- SPOM_SPAPB1A10.05: SPAPB1A10.05delta (deletion, cell growth assay) PMID:37787768
- rps1801: rps1801delta (deletion, cell growth assay) PMID:37787768
- aut12: mon1delta (deletion, cell growth assay) PMID:37787768
- hut1: hut1delta (deletion, cell growth assay) PMID:37787768
- fab1 (1-phosphatidylinositol-3-phosphate 5-kinase Fab1): fab1delta (deletion, cell growth assay) PMID:37787768
- oss1 (oxysterol binding protein): oss1delta (deletion, cell growth assay) PMID:37787768
- ypt7: ypt7delta (deletion, cell growth assay) PMID:37787768
- cdd1: cdd1delta (deletion, cell growth assay) PMID:37787768
- vps17 (retromer complex subunit Vps17): vps17delta (deletion, cell growth assay) PMID:37787768
- wpl1: wpl1delta (deletion, cell growth assay) PMID:37787768
- plb5: plb5delta (deletion, cell growth assay) PMID:37787768
- tif310: tif310delta (deletion, cell viability assay) PMID:34984977
- SPOM_SPAC15E1.02C: SPAC15E1.02cdelta (deletion, cell growth assay) PMID:37787768
- adh1: adh1delta (deletion, cell viability assay) PMID:34984977
- SPOM_SPAC16A10.03C: SPAC16A10.03cdelta (deletion, cell growth assay) PMID:37787768
- imt2: imt2delta (deletion, cell growth assay) PMID:37787768
- grx2: grx2delta (deletion, cell growth assay) PMID:37787768
- phb2: phb2delta (deletion, cell growth assay) PMID:37787768
- mbx2: mbx2delta (deletion, cell growth assay) PMID:37787768
- cyc3: cyc3delta (deletion, cell growth assay) PMID:37787768
- SPOM_SPBP23A10.11C: SPBP23A10.11cdelta (deletion, cell growth assay) PMID:37787768
- etf1: etf1delta (deletion, cell growth assay) PMID:37787768
- pof5: pof5delta (deletion, cell growth assay) PMID:37787768
- cbh1: cbh1delta (deletion, cell growth assay) PMID:37787768
- ate1: ate1delta (deletion, cell growth assay) PMID:37787768
- erv41 (COPII-coated vesicle-associated protein Erv41): erv41delta (deletion, cell growth assay) PMID:37787768
- SPOM_SPCC18.10: SPCC18.10delta (deletion, cell growth assay) PMID:37787768
- pgp1: pgp1delta (deletion, cell growth assay) PMID:37787768
- vms1: vms1delta (deletion, cell growth assay) PMID:37787768
- pdp3: pdp3delta (deletion, cell growth assay) PMID:37787768
- psl1: psl1delta (deletion, cell growth assay) PMID:37787768
- rpl1602: rpl1602delta (deletion, cell growth assay) PMID:37787768
- spo9: spo9delta (deletion, cell growth assay) PMID:37787768
- rnf13: rnf13delta (deletion, cell growth assay) PMID:37787768
- tif452: tif452delta (deletion, cell growth assay) PMID:37787768
- mrpl1: mrpl1delta (deletion, cell viability assay) PMID:34984977
- elp6 (elongator complex subunit Elp6): elp6delta (deletion, cell viability assay) PMID:34984977
- msh1: msh1delta (deletion, cell growth assay) PMID:37787768
- mcp1 (protein mcp1): mcp1delta (deletion, cell growth assay) PMID:37787768
- SPOM_SPBC16H5.12C: SPBC16H5.12cdelta (deletion, cell growth assay) PMID:37787768
- cnt6: cnt6delta (deletion, cell growth assay) PMID:37787768
- cbp3: cbp3delta (deletion, cell growth assay) PMID:37787768
- rga2: rga2delta (deletion, cell growth assay) PMID:37787768
- SPOM_SPBC16A3.17C: SPBC16A3.17cdelta (deletion, cell growth assay) PMID:37787768
- SPOM_SPAC630.07C: SPAC630.07cdelta (deletion, cell growth assay) PMID:37787768
- ptf2: ptf2delta (deletion, cell growth assay) PMID:37787768
- SPOM_SPAC750.08C: SPAC750.08cdelta (deletion, cell growth assay) PMID:37787768
- fex2: fex2delta (deletion, cell growth assay) PMID:37787768
- hsp3104: hsp3104delta (deletion, cell growth assay) PMID:37787768
- vps38: vps38delta (deletion, cell growth assay) PMID:37787768
- emc10: emc10delta (deletion, cell growth assay) PMID:37787768
- dpc13: dpc13delta (deletion, cell growth assay) PMID:37787768
- bch1: bch1delta (deletion, cell growth assay) PMID:37787768
- elp3: elp3delta (deletion, cell viability assay) PMID:34984977
- sif2: sif2delta (deletion, cell growth assay) PMID:37787768
- yip11 (SMN complex subunit Yip11/Gem2): yip11delta (deletion, cell growth assay) PMID:37787768
- mug131: mug131delta (deletion, cell growth assay) PMID:37787768
- ptr2: ptr2delta (deletion, cell growth assay) PMID:37787768
- SPOM_SPBC1198.03C: SPBC1198.03cdelta (deletion, cell growth assay) PMID:37787768
- abc3: abc3delta (deletion, cell growth assay) PMID:37787768
- SPOM_SPAC24H6.13: SPAC24H6.13delta (deletion, cell growth assay) PMID:37787768
- atp4: atp4delta (deletion, cell growth assay) PMID:37787768
- pnu1: pnu1delta (deletion, cell growth assay) PMID:37787768
- dip1: dip1delta (deletion, cell growth assay) PMID:37787768
- coy1: coy1delta (deletion, cell growth assay) PMID:37787768
- pdc2: pdc2delta (deletion, cell growth assay) PMID:37787768
- glo2: glo2delta (deletion, cell growth assay) PMID:37787768
- gyp51: gyp51delta (deletion, cell growth assay) PMID:37787768
- arp9: arp9delta (deletion, cell growth assay) PMID:37787768
- vps20: vps20delta (deletion, cell growth assay) PMID:37787768
- shd1: shd1delta (deletion, cell growth assay) PMID:37787768
- cox7: cox7delta (deletion, cell growth assay) PMID:37787768
- set3: set3delta (deletion, cell growth assay) PMID:37787768
- SPOM_SPBPB7E8.02: SPBPB7E8.02delta (deletion, cell growth assay) PMID:37787768
- erv29 (cargo receptor protein): erv29delta (deletion, cell growth assay) PMID:37787768
- rap1: rap1delta (deletion, cell growth assay) PMID:37787768
- SPOM_SPAC5H10.04: SPAC5H10.04delta (deletion, cell growth assay) PMID:37787768
- oxs1: oxs1delta (deletion, cell growth assay) PMID:37787768
- cps3: cps3delta (deletion, cell growth assay) PMID:37787768
- mxr1: mxr1delta (deletion, cell growth assay) PMID:37787768
- rbd4: rbd4delta (deletion, cell growth assay) PMID:37787768
- spo5 (meiotic RNA-binding protein 1): spo5delta (deletion, cell growth assay) PMID:37787768
- SPOM_SPAC694.04C: myg1delta (deletion, cell growth assay) PMID:37787768
- dot2: dot2delta (deletion, cell growth assay) PMID:37787768
- erf2: erf2delta (deletion, cell growth assay) PMID:37787768
- ppk16: ppk16delta (deletion, cell growth assay) PMID:37787768
- sdh3: sdh3delta (deletion, cell growth assay) PMID:37787768
- SPOM_SPBC9B6.11C: SPBC9B6.11cdelta (deletion, cell growth assay) PMID:37787768
- SPOM_SPNCRNA.989: SPNCRNA.989delta (deletion, cell viability assay) PMID:34984977
- int6: int6delta (deletion, cell viability assay) PMID:34984977
- css1: css1delta (deletion, cell growth assay) PMID:37787768
- SPOM_SPAC3C7.04: SPAC3C7.04delta (deletion, cell growth assay) PMID:37787768
- vps68: vps68delta (deletion, cell growth assay) PMID:37787768
- ago1: ago1delta (deletion, cell growth assay) PMID:37787768
- SPOM_SPAC922.04: SPAC922.04delta (deletion, cell growth assay) PMID:37787768
- mpd1: mpd1delta (deletion, cell growth assay) PMID:37787768
- pmp1: pmp1delta (deletion, cell growth assay) PMID:37787768
- gid10: gid10delta (deletion, cell growth assay) PMID:37787768
- mpr1: mpr1delta (deletion, cell growth assay) PMID:37787768
- kgd1: kgd1delta (deletion, cell viability assay) PMID:34984977
- tas3: tas3delta (deletion, cell growth assay) PMID:37787768
- ric1: ric1delta (deletion, cell growth assay) PMID:37787768
- eaf1: eaf1delta (deletion, cell growth assay) PMID:37787768
- pho7: pho7delta (deletion, cell growth assay) PMID:37787768
- uck2: uck2delta (deletion, cell growth assay) PMID:37787768
- pma2: pma2delta (deletion, cell growth assay) PMID:37787768
- pan1: pan1delta (deletion, cell growth assay) PMID:37787768
- rtn1: rtn1delta (deletion, cell growth assay) PMID:37787768
- nro1 (protein Nro1): nro1delta (deletion, cell growth assay) PMID:37787768
- aah1: aah1delta (deletion, cell growth assay) PMID:37787768
- SPOM_SPCC737.07C: SPCC737.07cdelta (deletion, cell growth assay) PMID:37787768
- dak1 (dihydroxyacetone kinase Dak1): dak1delta (deletion, cell growth assay) PMID:37787768
- rlc1: rlc1delta (deletion, cell growth assay) PMID:37787768
- uvi15 (tail anchored plasma membrane protein Uvi15): uvi15delta (deletion, cell growth assay) PMID:37787768
- cwf11: cwf11delta (deletion, cell growth assay) PMID:37787768
- SPOM_SPAC27E2.03C: ola1delta (deletion, cell viability assay) PMID:34984977
- atx1: atx1delta (deletion, cell growth assay) PMID:37787768
- scp1: scp1delta (deletion, cell growth assay) PMID:37787768
- php5: php5delta (deletion, cell viability assay) PMID:34984977
- hhf1: hhf1delta (deletion, cell growth assay) PMID:37787768
- egd2: egd2delta (deletion, cell growth assay) PMID:37787768
- gsk3: gsk3delta (deletion, cell growth assay) PMID:37787768
- SPOM_SPAC18B11.11: SPAC18B11.11delta (deletion, cell growth assay) PMID:37787768
- phx1: phx1delta (deletion, cell growth assay) PMID:37787768
- xan1: xan1delta (deletion, cell growth assay) PMID:37787768
- sst4: sst4delta (deletion, cell growth assay) PMID:37787768
- nud3: nud3delta (deletion, cell growth assay) PMID:37787768
- dis32: dis32delta (deletion, cell growth assay) PMID:37787768
- lys3: lys3delta (deletion, cell growth assay) PMID:37787768
- SPOM_SPAC977.05C: SPAC977.05cdelta (deletion, cell growth assay) PMID:37787768
- cmc2: cmc1delta (deletion, cell growth assay) PMID:37787768
- msc1: msc1delta (deletion, cell growth assay) PMID:37787768
- ofd2: ofd2delta (deletion, cell growth assay) PMID:37787768
- mis20: mis20delta (deletion, cell growth assay) PMID:37787768
- SPOM_SPCC1259.16: SPCC1259.16delta (deletion, cell growth assay) PMID:37787768
- SPOM_SPBC1604.12: SPBC1604.12delta (deletion, cell growth assay) PMID:37787768
- rpl302: rpl302delta (deletion, cell growth assay) PMID:37787768
- rpl1001: rpl1001delta (deletion, cell growth assay) PMID:37787768
- git3: git3delta (deletion, cell viability assay) PMID:34984977
- nto1: nto1delta (deletion, cell growth assay) PMID:37787768
- pef1: pef1delta (deletion, cell viability assay) PMID:34984977
- SPOM_SPAC1F12.04C: SPAC1F12.04cdelta (deletion, cell growth assay) PMID:37787768
- alg12: alg12delta (deletion, cell growth assay) PMID:37787768
- SPOM_SPAPJ691.02: moh1delta (deletion, cell growth assay) PMID:37787768
- hos2: hos2delta (deletion, cell growth assay) PMID:37787768
- lnp1 (protein lunapark): lnp1delta (deletion, cell growth assay) PMID:37787768
- vps3: vps3delta (deletion, cell growth assay) PMID:37787768
- SPOM_SPNCRNA.1064: SPNCRNA.1064+ (wild_type, Overexpression, cell growth assay) PMID:34984977
- ogm4: ogm4delta (deletion, cell growth assay) PMID:37787768
- cbp7: cbp7delta (deletion, cell growth assay) PMID:37787768
- bun62: bun62delta (deletion, cell growth assay) PMID:37787768
- pan5: pan5delta (deletion, cell growth assay) PMID:37787768
- SPOM_SPAC17A2.11: SPAC17A2.11delta (deletion, cell growth assay) PMID:37787768
- ubr11: ubr11delta (deletion, cell growth assay) PMID:37787768
- mug15: mug15delta (deletion, cell growth assay) PMID:37787768
- pho84: pho84delta (deletion, cell growth assay) PMID:37787768
- SPOM_SPAC227.17C: rea1delta (deletion, cell viability assay) PMID:34984977
- SPOM_SPAC683.03: SPAC683.03delta (deletion, cell growth assay) PMID:37787768
- nep1: nep1delta (deletion, cell growth assay) PMID:37787768
- rps1001: rps1001delta (deletion, cell growth assay) PMID:37787768
- cid12 (poly(A) polymerase Cid12): cid12delta (deletion, cell growth assay) PMID:37787768
- pmc1: pmc1delta (deletion, cell growth assay) PMID:37787768
- vps26: vps26delta (deletion, cell growth assay) PMID:37787768
- ksp1: ksp1delta (deletion, cell growth assay) PMID:37787768
- rec11: rec11delta (deletion, cell growth assay) PMID:37787768
- ncs1: ncs1delta (deletion, cell growth assay) PMID:37787768
- SPOM_SPBCPT2R1.01C: SPBCPT2R1.01cdelta (deletion, cell growth assay) PMID:37787768
- SPOM_SPAC1B1.02C: SPAC1B1.02cdelta (deletion, cell growth assay) PMID:37787768
- mta1: mta1delta (deletion, cell growth assay) PMID:37787768
- ynd1: ynd1delta (deletion, cell growth assay) PMID:37787768
- ufd2: ufd2delta (deletion, cell growth assay) PMID:37787768
- sdh8 (protein Sdh8): sdh8delta (deletion, cell growth assay) PMID:37787768
- pxl1: pxl1delta (deletion, cell growth assay) PMID:37787768
- med6: med6delta (deletion, cell growth assay) PMID:37787768
- sei1: sei1delta (deletion, cell growth assay) PMID:37787768
- cdr1: cdr1delta (deletion, cell growth assay) PMID:37787768
- pph3: pph3delta (deletion, cell growth assay) PMID:37787768
- arv1: arv1delta (deletion, cell growth assay) PMID:37787768
- sst6: sst6delta (deletion, cell growth assay) PMID:37787768
- rpl3202: rpl3202delta (deletion, cell viability assay) PMID:34984977
- gpd2: gpd2delta (deletion, cell viability assay) PMID:34984977
- syj1: syj1delta (deletion, cell growth assay) PMID:37787768
- sec6102: ssh1delta (deletion, cell growth assay) PMID:37787768
- vps11: vps11delta (deletion, cell growth assay) PMID:37787768
- mtg1: mtg1delta (deletion, cell growth assay) PMID:37787768
- erp5: erp5delta (deletion, cell growth assay) PMID:37787768
- tor2: tor2-G2040D (amino_acid_mutation, Not assayed or wild type, cell growth assay) PMID:34296454
- mdh1: mdh1delta (deletion, cell growth assay) PMID:37787768
- gga22: gga22delta (deletion, cell growth assay) PMID:37787768
- lcb4: lcb4delta (deletion, cell growth assay) PMID:37787768
- SPOM_SPAC29E6.07: SPAC29E6.07delta (deletion, cell growth assay) PMID:37787768
- pdx1: pdx1delta (deletion, cell growth assay) PMID:37787768
- rsc58: rsc58delta (deletion, cell growth assay) PMID:37787768
- pfl7 (DIPSY family glycoprotein Pfl7): pfl7delta (deletion, cell growth assay) PMID:37787768
- rex2: rex2delta (deletion, cell growth assay) PMID:37787768
- agn2: agn2delta (deletion, cell growth assay) PMID:37787768
- SPOM_SPBPB8B6.05C: SPBPB8B6.05cdelta (deletion, cell growth assay) PMID:37787768
- SPOM_SPBC18E5.10: SPBC18E5.10delta (deletion, cell viability assay) PMID:34984977
- wis1: wis1delta (deletion, cell viability assay) PMID:34984977
- tos4 (transcription factor): tos4delta (deletion, cell growth assay) PMID:37787768
- pvg1: pvg1delta (deletion, cell growth assay) PMID:37787768
- SPOM_SPAC11D3.10: SPAC11D3.10delta (deletion, cell growth assay) PMID:37787768
- asl1: asl1delta (deletion, cell growth assay) PMID:37787768
- gmh4: gmh4delta (deletion, cell growth assay) PMID:37787768
- upf3: upf3delta (deletion, cell growth assay) PMID:37787768
- sdh2: sdh2delta (deletion, cell growth assay) PMID:37787768
- did2: did2delta (deletion, cell growth assay) PMID:37787768
- SPOM_SPAPB8E5.08: SPAPB8E5.08delta (deletion, cell growth assay) PMID:37787768
- bun107: bun107delta (deletion, cell growth assay) PMID:37787768
- SPOM_SPBP4H10.16C: SPBP4H10.16cdelta (deletion, cell growth assay) PMID:37787768
- gcs2: gcs2delta (deletion, cell growth assay) PMID:37787768
- tlc4: tlc4delta (deletion, cell growth assay) PMID:37787768
- SPOM_SPCC417.03: SPCC417.03delta (deletion, cell growth assay) PMID:37787768
- emi5: sdh5delta (deletion, cell growth assay) PMID:37787768
- SPOM_SPAC869.01 (amidase): SPAC869.01delta (deletion, cell growth assay) PMID:37787768
- SPOM_SPAC23C4.04C: SPAC23C4.04cdelta (deletion, cell growth assay) PMID:37787768
- rpl6: rpl6delta (deletion, cell growth assay) PMID:37787768
- pdt1: pdt1delta (deletion, cell growth assay) PMID:37787768
- ppk38: ppk38delta (deletion, cell growth assay) PMID:37787768
- SPOM_SPAPB2C8.01: pfl10delta (deletion, cell growth assay) PMID:37787768
- SPOM_SPAC2H10.01: SPAC2H10.01delta (deletion, cell growth assay) PMID:37787768
- osh41: osh41delta (deletion, cell growth assay) PMID:37787768
- fur4: fur4delta (deletion, cell growth assay) PMID:37787768
- moe1: moe1delta (deletion, cell viability assay) PMID:34984977
- gmh3 (alpha-1,2-galactosyltransferase Gmh3): gmh3delta (deletion, cell growth assay) PMID:37787768
- mug150: mug150delta (deletion, cell growth assay) PMID:37787768
- rdl2: rdl2delta (deletion, cell growth assay) PMID:37787768
- cyc1: cyc1delta (deletion, cell growth assay) PMID:37787768
- SPOM_SPCC663.18: SPCC663.18delta (deletion, cell growth assay) PMID:37787768
- vps28: vps28delta (deletion, cell growth assay) PMID:37787768
- ubc13: ubc13delta (deletion, cell growth assay) PMID:37787768
- gms2: gms2delta (deletion, cell growth assay) PMID:37787768
- tif471 (translation initiation factor eIF4G): tif471-18A (amino_acid_mutation, Not assayed or wild type, Other) PMID:34296454
- mud1: mud1delta (deletion, cell growth assay) PMID:37787768
- vps1: vps1delta (deletion, cell growth assay) PMID:37787768
- sdc1: sdc1delta (deletion, cell growth assay) PMID:37787768
- atg43: atg43delta (deletion, cell growth assay) PMID:37787768
- uro1: uro1delta (deletion, cell growth assay) PMID:37787768
- clr2: clr2delta (deletion, cell growth assay) PMID:37787768
- vps8: vps8delta (deletion, cell growth assay) PMID:37787768
- snx41: snx41delta (deletion, cell growth assay) PMID:37787768
- isp6: isp6delta (deletion, cell growth assay) PMID:37787768
- prt2: prt2delta (deletion, cell growth assay) PMID:37787768
- eos1: eos1delta (deletion, cell growth assay) PMID:37787768
- noc12 (protein Noc12): noc12delta (deletion, cell growth assay) PMID:37787768
- gpd1: gpd1delta (deletion, cell viability assay) PMID:34984977
- ntu2: ntu2delta (deletion, cell growth assay) PMID:37787768
- SPOM_SPCC553.12C: SPCC553.12cdelta (deletion, cell growth assay) PMID:37787768
- dbl2: dbl2delta (deletion, cell viability assay) PMID:34984977; dbl2delta (deletion, cell growth assay) PMID:37787768
- hpt1: hpt1delta (deletion, cell growth assay) PMID:37787768
- SPOM_SPAC15A10.06: nhx1delta (deletion, cell growth assay) PMID:37787768
- SPOM_SPAC1002.07C: sat1delta (deletion, cell growth assay) PMID:37787768
- mug65: spo73delta (deletion, cell growth assay) PMID:37787768
- swd22: swd22delta (deletion, cell growth assay) PMID:37787768
- dop1: dop1delta (deletion, cell growth assay) PMID:37787768
- SPOM_SPAC2F3.16: SPAC2F3.16delta (deletion, cell growth assay) PMID:37787768
- rpl1701: rpl1701delta (deletion, cell growth assay) PMID:37787768
- ies6: ies6delta (deletion, cell growth assay) PMID:37787768
- SPOM_SPBC21H7.03C: SPBC21H7.03cdelta (deletion, cell growth assay) PMID:37787768
- ulp2: ulp2delta (deletion, cell growth assay) PMID:37787768
- cox8 (cytochrome c oxidase subunit VIII): cox8delta (deletion, cell growth assay) PMID:37787768
- hse1: hse1delta (deletion, cell growth assay) PMID:37787768
- ugp1: ugp1delta (deletion, cell growth assay) PMID:37787768
- atg12: atg12delta (deletion, cell growth assay) PMID:37787768
- pof14: pof14delta (deletion, cell growth assay) PMID:37787768
- fil1: fil1delta (deletion, cell growth assay) PMID:37787768
- elp1: elp1delta (deletion, cell viability assay) PMID:34984977
- fyv4: fyv4delta (deletion, cell growth assay) PMID:37787768
- tsc1: tsc1delta (deletion, cell growth assay) PMID:37787768
- qcr9: qcr9delta (deletion, cell growth assay) PMID:37787768
- SPOM_SPAC23C11.06C: SPAC23C11.06cdelta (deletion, cell growth assay) PMID:37787768
- oms1: oms1delta (deletion, cell growth assay) PMID:37787768
- ada1: ada1delta (deletion, cell growth assay) PMID:37787768
- rud3: rud3delta (deletion, cell growth assay) PMID:37787768
- mns1: mns1delta (deletion, cell growth assay) PMID:37787768
- gos1: gos1delta (deletion, cell growth assay) PMID:37787768
- ect1: ect1delta (deletion, cell growth assay) PMID:37787768
- crn1 (coronin Crn1): crn1delta (deletion, cell growth assay) PMID:37787768
- pvg5 (Golgi 4,6-pyruvylated galactose (PvGal) residue biosynthesis protein Pvg5): pvg5delta (deletion, cell growth assay) PMID:37787768
- SPOM_SPCC663.08C: SPCC663.08cdelta (deletion, cell growth assay) PMID:37787768
- SPOM_SPBC21B10.15: SPBC21B10.15delta (deletion, cell growth assay) PMID:37787768
- atg6: atg6delta (deletion, cell growth assay) PMID:37787768
- gcn1: gcn1delta (deletion, cell growth assay) PMID:37787768
- csr101: csr101delta (deletion, cell growth assay) PMID:37787768
- rpl39: rpl39delta (deletion, cell growth assay) PMID:37787768
- bot1: bot1delta (deletion, cell viability assay) PMID:34984977
- atp3: atp3delta (deletion, cell growth assay) PMID:37787768
- SPOM_SPBC4B4.12C: SPBC4B4.12cdelta (deletion, cell growth assay) PMID:37787768
- SPOM_SPCC1322.09: SPCC1322.09delta (deletion, cell growth assay) PMID:37787768
- ppk32: ppk32delta (deletion, cell growth assay) PMID:27191590; ppk32-DD (amino_acid_mutation, Not assayed or wild type, cell growth assay) PMID:27191590; ppk32-AAXX (amino_acid_mutation, Not assayed or wild type, cell growth assay) PMID:27191590; 1 more
- pth2: pth2delta (deletion, cell growth assay) PMID:37787768
- ppm1: ppm1delta (deletion, cell growth assay) PMID:37787768
- lon1 (Lon protease): lon1delta (deletion, cell growth assay) PMID:37787768
- SPOM_SPAC17A2.10C: SPAC17A2.10cdelta (deletion, cell growth assay) PMID:37787768
- snt1: snt1delta (deletion, cell growth assay) PMID:37787768
- rnf170: rnf170delta (deletion, cell growth assay) PMID:37787768
- SPOM_SPAC20G8.02: SPAC20G8.02delta (deletion, cell growth assay) PMID:37787768
- gyp3: gyp3delta (deletion, cell growth assay) PMID:37787768
- emp70: emp70delta (deletion, cell growth assay) PMID:37787768
- gtp1 (GTP-binding protein Gtp1): gtp1delta (deletion, cell growth assay) PMID:37787768
- ucp12: ucp12delta (deletion, cell growth assay) PMID:37787768
- sst2 (AMSH-like ubiquitin-specific protease): sst2delta (deletion, cell growth assay) PMID:37787768
- rsm1: rsm1delta (deletion, cell growth assay) PMID:37787768
- bro1: bro1delta (deletion, cell growth assay) PMID:37787768
- spc2 (signal peptidase subunit Spc2): spc2delta (deletion, cell growth assay) PMID:37787768
- dsk2: dsk2delta (deletion, cell growth assay) PMID:37787768
- dsd1: dsd1delta (deletion, cell growth assay) PMID:37787768
- rhp41: rhp41delta (deletion, cell growth assay) PMID:37787768
- ecm33: ecm33delta (deletion, cell growth assay) PMID:37787768
- SPOM_SPAC922.03 (1-aminocyclopropane-1-carboxylate deaminase): SPAC922.03delta (deletion, cell growth assay) PMID:37787768
- gyp1: gyp1delta (deletion, cell growth assay) PMID:37787768
- rng9: rng9delta (deletion, cell growth assay) PMID:37787768
- rpb9: rpb9delta (deletion, cell growth assay) PMID:37787768
- vps29: vps29delta (deletion, cell growth assay) PMID:37787768
- ryh1: ryh1delta (deletion, cell growth assay) PMID:37787768
- tif308: tif308delta (deletion, cell viability assay) PMID:34984977
- tor1: tor1delta (deletion, cell viability assay) PMID:34984977
- fsv1: fsv1delta (deletion, cell growth assay) PMID:37787768
- gaf1: gaf1delta (deletion, cell growth assay) PMID:37787768
- ssp1: ssp1delta (deletion, cell growth assay) PMID:25639242
- pvg2: pvg2delta (deletion, cell growth assay) PMID:37787768
- SPOM_SPAC1705.02: SPAC1705.02delta (deletion, cell viability assay) PMID:34984977
- par1: par1delta (deletion, cell viability assay) PMID:34984977
- glc8: glc8delta (deletion, cell growth assay) PMID:37787768
- pvg3: pvg3delta (deletion, cell growth assay) PMID:37787768
- ssp2: ssp2delta (deletion, cell growth assay) PMID:37787768; ssp2delta (deletion, cell growth assay) PMID:25639242
- SPOM_SPCC24B10.18: SPCC24B10.18delta (deletion, cell growth assay) PMID:37787768
- spd2: spd2delta (deletion, cell growth assay) PMID:37787768
- svp26: svp26delta (deletion, cell growth assay) PMID:37787768
- SPOM_SPBC14C8.15: SPBC14C8.15delta (deletion, cell growth assay) PMID:37787768
- sin1: sin1delta (deletion, cell growth assay) PMID:37787768
- erm1: erm1delta (deletion, cell viability assay) PMID:34984977
- cbs2: cbs2delta (deletion, cell growth assay) PMID:37787768
- SPOM_SPCC70.10: SPCC70.10delta (deletion, cell growth assay) PMID:37787768
- inv2: inv2delta (deletion, cell growth assay) PMID:37787768
- SPOM_SPAC1F8.08: SPAC1F8.08delta (deletion, cell growth assay) PMID:37787768
- lap2: lap2delta (deletion, cell growth assay) PMID:37787768
- SPOM_SPBC776.06C: SPBC776.06cdelta (deletion, cell growth assay) PMID:37787768
- shm2: shm2delta (deletion, cell growth assay) PMID:37787768
- cfr1 (CHS5-like protein Cfr1): cfr1delta (deletion, cell growth assay) PMID:37787768
- dug1: dug1delta (deletion, cell growth assay) PMID:37787768
- edc3: edc3delta (deletion, cell growth assay) PMID:37787768
- eap1: eap1delta (deletion, cell growth assay) PMID:37787768
- mug153: mug153delta (deletion, cell growth assay) PMID:37787768
- SPOM_SPAC17A5.19: SPAC17A5.19delta (deletion, cell growth assay) PMID:37787768
- SPOM_SPAC3F10.12C: SPAC3F10.12cdelta (deletion, cell growth assay) PMID:37787768
- mug57: mug57delta (deletion, cell growth assay) PMID:37787768
- hot13: hot13delta (deletion, cell growth assay) PMID:37787768
- SPOM_SPNCRNA.187: SPNCRNA.187+ (wild_type, Overexpression, cell growth assay) PMID:34984977
- toc1: toc1delta (deletion, cell growth assay) PMID:37787768
- alg8: alg8delta (deletion, cell growth assay) PMID:37787768
- cid16: cid16delta (deletion, cell growth assay) PMID:37787768
- ppk18: ppk18delta (deletion, cell growth assay) PMID:37787768
- amt1: amt1delta (deletion, cell growth assay) PMID:37787768
- rga8: rga8delta (deletion, cell growth assay) PMID:37787768
- ccq1: ccq1delta (deletion, cell growth assay) PMID:37787768
- psy2: psy2delta (deletion, cell growth assay) PMID:37787768
- sdh1: sdh1delta (deletion, cell growth assay) PMID:37787768
- ubp15: ubp15delta (deletion, cell growth assay) PMID:37787768
- plb2: plb2delta (deletion, cell growth assay) PMID:37787768
- pep7: pep7delta (deletion, cell growth assay) PMID:37787768
- nse5: nse5delta (deletion, cell growth assay) PMID:37787768
- mug109: mug109delta (deletion, cell growth assay) PMID:37787768
- ebs1: esl1delta (deletion, cell growth assay) PMID:37787768
- pka1: pka1delta (deletion, cell viability assay) PMID:34984977
- ubi1 (ubiquitin-60S ribosomal protein L40 fusion protein): ubi1delta (deletion, cell growth assay) PMID:37787768
- amk2: amk2delta (deletion, cell growth assay) PMID:37787768
- rpl4301: rpl4301delta (deletion, cell growth assay) PMID:37787768
- sds23: sds23delta (deletion, cell growth assay) PMID:37787768
- vta1: vta1delta (deletion, cell growth assay) PMID:37787768
- rps1502: rps1502delta (deletion, cell viability assay) PMID:34984977; rps1502delta (deletion, cell growth assay) PMID:37787768
- gpp74: gpp74delta (deletion, cell growth assay) PMID:37787768
- nup82: nup82delta (deletion, cell growth assay) PMID:37787768
- vps1301: vps1301delta (deletion, cell growth assay) PMID:37787768
